Organism: Rattus norvegicus
Source: Rat Genome Database disease ontology annotations
Evidence codes: ISO sequence orthology

Genes annotated directly (1):
- Dhx38 (DEAH-box helicase 38): ISO from OMIM; ISO from ClinVar PMID:24737827

Disease: retinitis pigmentosa 84
A retinitis pigmentosa characterized by onset of night blindness between ages 3 and 4 years and complete blindness as early as age 7 that has material basis in homozygous or compound heterozygous mutation in the DHX38 gene on chromosome 16q22.2.
Identifier: DOID:0112141
Synonyms: DHX38-RELATED CONDITION; RP84
Parent terms: is a autosomal recessive disease; is a retinitis pigmentosa
